# medium-chain fatty acid transport

Organism: Mus musculus
Source: Gene Ontology annotations
Aspect: biological process
Evidence codes: IBA biological aspect of ancestor; IDA direct assay; IEA electronic annotation; IGI genetic interaction

The directed movement of a medium-chain fatty acid into, out of or within a cell, or between cells, by means of some agent such as a transporter or pore. A medium-chain fatty acid has an aliphatic tail containing 6 to 12 carbons.

Genes annotated directly (2):
- Slc27a1 (solute carrier family 27 (fatty acid transporter), member 1): acts upstream of or within, IGI with SGD:S000000245 PMID:18258213; IGI with SGD:S000005844 PMID:18258213 | involved in, IBA; IEA
- Slc27a4 (solute carrier family 27 (fatty acid transporter), member 4): acts upstream of or within, IDA PMID:17062637; IGI with SGD:S000000245 PMID:18258213; IGI with SGD:S000005844 PMID:18258213 | involved in, IBA; IEA

Identifier: GO:0001579
Parent terms: is a fatty acid transport
